# autosomal recessive congenital ichthyosis 4A

Organism: Homo sapiens
Source: GenCC gene-disease validity submissions

Genes (1):
- ABCA12 (ATP binding cassette subfamily A member 12): strong (autosomal recessive, Genomics England PanelApp); strong (autosomal recessive, Labcorp Genetics (formerly Invitae)) PMID:16007253 PMID:16902423

Identifier: MONDO:0011026
